cardia
Homo sapiens, Harmonizome dataset GeneRIF Biological Term Annotations

The opening of the esophagus into the stomach; also: the part of the stomach adjoining this opening. (BRENDA Tissue and Enzyme Source Ontology, BTO_0000198)

Set type: biological term
Association: gene-biological term associations from literature-supported statements describing functions of genes
Measurement: association by literature curation

Genes (48):
ADH1C, CD14, CDH1, CDKN1B, CDKN2A, CDX2, CRP, CTLA4, CXCL8, CYP2E1, DNMT3B, ERCC1, FAS, FASLG, FOXN2, GADD45A, GADD45G, GSTM1, GSTP1, GSTT1, IL2, IL4, ITGA5, KISS1, MDM2,
MET, MMP12, MMP13, MMP2, MTHFR, MYC, NOD2, PIM3, PLCE1, PTEN, PTGS2, RASSF1, SHMT1, TFF3, TGFBR1, TGFBR2, THBS1, TP53, TYMS, WWOX, XRCC1, XRCC2, XRCC3
